Esophagitis, GERD and related diseases
Homo sapiens, Enrichr library PheWeb 2019

Set type: genes mapped to variants associated with a trait
Resource: http://pheweb.sph.umich.edu/

Genes (33):
- ARHGAP11B (Rho GTPase activating protein 11B)
- CNTN4 (contactin 4)
- COX7C (cytochrome c oxidase subunit 7C)
- DLG2 (discs large MAGUK scaffold protein 2)
- EPDR1 (ependymin related 1)
- FAM169BP (family with sequence similarity 169 member B, pseudogene)
- FAXC (failed axon connections homolog, metaxin like GST domain containing)
- FBXW8 (F-box and WD repeat domain containing 8)
- FCER2 (Fc epsilon receptor II)
- GPR141 (G protein-coupled receptor 141)
- GPR37 (G protein-coupled receptor 37)
- HLA-DRB1 (major histocompatibility complex, class II, DR beta 1)
- IL1RAPL1 (interleukin 1 receptor accessory protein like 1)
- KNSTRN (kinetochore localized astrin (SPAG5) binding protein)
- MAFB (MAF bZIP transcription factor B)
- MAK (male germ cell associated kinase)
- MMS22L (MMS22 like, DNA repair protein)
- MYCN (MYCN proto-oncogene, bHLH transcription factor)
- NAV2 (neuron navigator 2)
- NF2 (NF2, moesin-ezrin-radixin like (MERLIN) tumor suppressor)
- NWD2 (NACHT and WD repeat domain containing 2)
- PITX2 (paired like homeodomain 2)
- PKN2 (protein kinase N2)
- PLPPR4 (phospholipid phosphatase related 4)
- PROKR2 (prokineticin receptor 2)
- RP11-637O19.3
- SLC9A4 (solute carrier family 9 member A4)
- SUMO1 (small ubiquitin like modifier 1)
- SYCP2L (synaptonemal complex protein 2 like)
- TERF2IP (TERF2 interacting protein)
- TESC (tescalcin)
- THOC5 (THO complex subunit 5)
- TMEM14B (transmembrane protein 14B)
